EXD2 (Homo sapiens): relations recorded in MSigDB transcription factor motif sets

EXD2 has its expression controlled by FOXL1; FOXO4; LEF1.